Organism: Homo sapiens
Source: Harmonizome dataset JASPAR Predicted Human Transcription Factor Targets 2025
Set type: transcription factor
Association: target gene-transcription factor associations predicted using known transcription factor binding site motifs
Measurement: association by computational motif search

Genes (1132):
H4C15, H3C7, H2BC4, ISY1-RAB43, TMED7-TICAM2, OR4F17, ZBTB10, LINC02762, DUT, NEK7, DDI2, DSPP, MARCHF7, RGS21, OR10G4, MED20, PFN2, PMEL, MUSK, ATF6, DEFB113, OR52D1, HAS2, MRPL30, KDM5D,
PCP4L1, XRCC4, RPN2, KLHL15, IL18, CHST7, TCEAL6, IL18R1, TCTA, KLF18, EYA3, ZNF716, LXN, CFAP276, TMX3, CCDC102B, TTI2, BYSL, DNAJC19, H2AC11, ZNF541, TYW1B, COL28A1, BBX, EIF5,
NAALAD2, PIN4, FDCSP, DNAJC24, DCDC1, SLCO1B1, DYNLRB2, CCDC60, CTNNA3, IDS, KAT14, YY2, SNURF, IVL, NKX2-2, LRRC8C, GDNF, CRIPTO3, ATP6V1C1, AOX1, IFNA6, RNF7, SRGAP1, RRAD, TNFSF13B,
WDR5B, OVCH2, ELAVL2, PYROXD1, SRFBP1, FAM135A, SOS1, KRT26, COQ8A, UBA5, CHD7, PCDHGA6, UBE2E3, TTR, SP8, IQCF2, SART1, RNF2, MLC1, MRAS, GALP, ELMO2, SLC25A36, DLGAP5, OR12D1,
DDX3Y, DSCAM, TMEM207, CCDC169-SOHLH2, GNE, OTX1, ADAMDEC1, CEP44, FBXO8, CDH12, PROSER1, ZNF705G, LMBRD1, CLCN3, RDH16, ZCCHC3, MAP10, KLHL8, COX17, ACTR5, KCNMB3, ZDHHC23, RPL26L1, H1-1, MS4A4A,
NUBP2, RAB6D, NDUFS4, ZNF664, CYBRD1, MAP9, CHL1, PCDHA10, TGDS, OR10A6, SKIDA1, CENPI, RERGL, SPATA17, NAPSA, SNX27, MFF, PDCD2, ACKR4, IL33R, OR6C75, RPL3L, NDUFAB1, EPYC, ZNF609,
AREG, PPP4R4, SCN7A, GLMN, ASDURF, SYAP1, EPRS1, OIP5, VPS13A, SSBP1, GNAT3, HIGD2A, NOP16, ENO4, IL1A, PWWP3B, ALDH1L2, CLSPN, TRIM44, OR2B6, AGO3, DNM3, BNIP2, C4BPA, NKAPL,
SELENOS, MUS81, OR10G8, MRPL18, TCP1, AK3, ZCCHC13, PLS1, MPP4, NUP42, ADAM20, DAZAP2, PCDHA1, NOBOX, HTR2B, SPIRE2, OVOL2, PMPCB, CRISP1, CHORDC1, CDC40, RAD52, ERC1, YES1, KCNA4,
SLC13A1, ARMC8, TM9SF2, CDRT4, MRAP2, CDK8, CAPN8, PYDC5, MTMR2, CUL4A, BDNF, SDHAF4, TSPY10, TRIM64, RBM41, KBTBD4, PIGK, FAM110B, DEFA5, H2AC4, BUB1, GPR15, ANO6, ZNF227, ARAF,
PRRX1, ARHGEF9, ZNF621, GMEB1, TRDN, CNIH4, CD163L1, EVX1, IL36A, SLC10A5, YY1, HNRNPA3, MLH1, EPM2AIP1, SNX11, C1QTNF7, CD163, LCA5, CFAP126, PCDHB4, ITFG1, UBE2U, XCL1, EDAR, IL2RA,
SPANXN3, SPANXN2, GPC5, SLC1A4, IMPG1, OR8K1, NDUFC2, PCDHB16, CDKN2AIP, RD3L, HNRNPC, DRC8, TPRN, UBE2D3, NDFIP2, XXYLT1, EED, EYS, PECR, RALY, OR12D3, PRR27, REXO5, MSR1, DDIT4L,
COBLL1, TBC1D32, DMTF1, OR8B2, AP2B1, CDH15, METTL13, SRRM5, ZNF254, ZKSCAN2, FOXD4L1, KATNBL1, ATP10D, CCDC43, FKTN, IFNA21, MRPL1, OXSR1, OR13C8, RBM15, DEF8, SMIM30, GPBP1L1, CFAP300, BRCA2,
ADGRF4, LCE1A, ZNF532, TAX1BP1, SYNRG, SBSPON, SPATA18, STK31, TRIM22, SLC35B3, DTHD1, OSTC, CNOT10, ATP6V0D2, FMC1-LUC7L2, SLC17A6, KCNA7, GPR34, S1PR1, ATOH1, IRF1, TLR7, EPCAM, FASLG, ZNF138,
THEMIS, CHAC2, TYRP1, OR5AR1, GABRG2, PDE8B, PCDHA4, AGR3, ZNF800, CLEC16A, ZNF793, SLC25A16, RBM27, NR2F1, SELE, SLC38A1, HNRNPLL, TFB1M, ZNF662, LDLRAD3, SNAPC3, ITGB1BP2, TNK1, OR5AC2, OGT,
BIRC6, KICS2, PGAP1, CPLX2, MAPRE2, PRRC2A, OR8D1, GLYATL3, NVL, SINHCAF, COPS2, KRTAP21-3, ARHGAP11A, TMEM123, FBXO34, IFNGR1, NUDT19, FOXR1, CDC73, PKN2, MCTP2, NOXRED1, CHMP7, ABCA8, TMEM128,
TRAPPC4, RPS25, METTL8, HS6ST2, RTCB, TTI1, RPRD1B, DHX34, PLK1, FMO4, DAOA, ZFP30, KLF7, ANKIB1, AMHR2, PATE3, PPP1R2, POLK, TPT1, ZNF552, PLAC9, PRKAA1, USP8, TARP, LRRD1,
RHEX, CTAGE8, DEFB115, PIK3CA, CD200R1, MTERF1, MGME1, KRT13, SYNJ2BP, SYNJ2BP-COX16, MAGEB18, PCDHGA11, ABCE1, ANAPC10, CLTRN, FCRL4, PITRM1, SHOC2, WBP11, ARMC1, BTG2, BAAT, KLRC1, OR10A3, LCE3C,
ABCG1, SOFU1, RPL22L1, PALLD, PRKACB, RAB21, BCL2L14, UTS2R, DUSP16, ZNG1E, NXPE1, SEPTIN4, SULT1C4, CRABP1, CLK4, CYLC1, IPO4, MRLN, RAB33B, AGA, GOLM2, PRR23D2, POLR3B, PRIMPOL, ARPP21,
UHMK1, SLC19A1, KCNF1, OR1M1, POPDC2, TAAR9, POU2AF2, RBMX, PPIAL4G, PPIAL4H, OR8A1, COL4A2, CCND2, TCF21, PHOX2B, GINS2, ADSS2, ATP23, MTNR1B, KIF20B, TRIM6-TRIM34, CP, FOXO4, SLC9A9, PAX4,
ZFYVE16, VPS50, ZNF41, APOC2, ARL6, SUGCT, MPLKIP, TSG101, CARMIL1, LDLRAP1, ABCA9, ARHGEF12, DMXL1, INSL4, TOX4, PDPR, MPG, OR5K4, DTNBP1, DPP10, ZSWIM4, RPL39, OR4M2B, SCN8A, BAZ2B,
OR14A16, CORO7-PAM16, TASL, PDE8A, PNKD, TBC1D2, SLC35B1, SNW1, NHLRC3, GPR85, EIF5AL1, CCDC169, ZNF705A, TAF2, SCLT1, ZBTB32, ZC3H11B, MCM10, UGP2, DDX46, PHLPP1, CSF3R, GREM2, RPL32, DMRTA1,
ADRA1A, OR52E2, POLH, DENR, MOB4, PIBF1, NLRP9, CCDC172, DGKB, KIAA0232, GASK1B, MAGEB10, DNAJC15, VIT, GADL1, GAP43, DUSP18, SLC9B1, KLHL9, RTP5, IL10RB, UBR4, SOD3, HNRNPCL4, PCDHA3,
OR52A5, PFDN1, LRP12, ALS2, AASDHPPT, HYAL4, LIX1, KRT12, TAF1L, NPIPB3, NPIPB4, GFRA3, PM20D1, LANCL1, MDN1, CNOT9, CFH, MDH2, GLYAT, RPS13, KLRK1, SLC25A2, COG8, ALDH1A1, ATP13A3,
HAT1, INO80B, MPHOSPH8, KRTAP13-4, CREBZF, NUDT5, CDC123, LTN1, CCDC34, CD33, CACHD1, ETFRF1, DNAI7, SPATA19, SPMIP2, GPAM, XIRP2, OCLN, RIMBP2, CLTC, HAX1, LAMA4, DIRAS3, GJA9, SREK1,
AMY1B, CEP83, RYBP, DNAJB7, CASP12, FCF1, OR2G6, ARHGAP5, OR13A1, PRCP, GRXCR2, SLITRK2, ARHGEF33, ZNF684, TOB1, STEEP1, OR2B3, SPTLC3, SLC13A4, CCDC54, SH3BGRL, RASSF3, RIOK1, SIDT2, CENPQ,
MMUT, CASR, SRSF4, LYZ, LYPD6B, LRTOMT, LRRC51, ZFYVE26, WRNIP1, NTS, KLHL14, TRIML1, HAO2, SLC33A1, NAA60, ZNF597, HTR1F, PPP1R3A, REEP3, NRP2, TRIM67, CEP350, PDPK1, HSPA4L, VHLL,
EXOG, ZSCAN5A, ABCB1, HRNR, MTX2, ADH1C, MAP3K7CL, ERGIC3, DEGS1, SPDYA, CFAP74, IQCF5, GNPAT, FSAF1, HDAC3, RELL2, HSPA12A, SPDYE8, LRRN3, ITPR3, COX7C, APOL3, WASHC4, CYSLTR1, FRRS1L,
SAP30BP, RECQL5, PACRGL, SF3B3, COG4, MGAT4D, NT5C, SLC3A2, YTHDF2, FNIP1, GRHL2, ZNF723, MAP3K4, PSMA5, FZD6, FBXO7, ATP5F1E, SRCAP, SRPX2, SPACA3, MAN2A2, TRIM13, SPDL1, TECPR1, ITM2C,
RPL7A, MED22, LRRK1, LDHAL6A, KNL1, ZNF248, SANBR, TET2, NLGN4X, OR1D2, OR8I2, BANK1, UVRAG, PJA1, BIRC3, TMEM165, IL15, ZNF735, SLURP2, APOM, BAG6, KRT36, MYZAP, IQCE, DDX50,
FAM168B, CTCF, METAP1, SYNGR4, HOXB5, BUB3, FAM90A13, CZIB, ZNF483, MECR, SLC25A15, DTD2, LHFPL1, AURKB, GTF2H3, EIF2B1, ZNF638, AFF1, GNGT1, SNX12, UGT1A8, SLC39A9, RLIG1, HECA, ODAD1,
BLNK, ECPAS, PLPP6, SLC25A52, KCTD18, OR2M7, EPGN, IQCF3, KLHL3, ZP2, MBTPS2, HSD17B13, ANKS4B, SLU7, KRTAP2-3, RARS2, ORC3, PCSK5, TAF7L, PRR23B, PRR23C, CCDC61, ZNF492, MSS51, CACYBP,
FAM86B2, FAM86B1, ZFPM1, ARHGAP1, LRP1B, OR5M3, ARL3, SFXN2, GPR146, TOMM7, NDST4, SHQ1, PTPRB, SACK1G, URM1, PSTPIP1, KRTAP19-6, OXSM, B4GALT1, PEDS1, KCNJ8, DEFB116, BROX, ADAM15, DEFB128,
DUSP29, BARHL2, PHYH, SCN9A, PI15, BPIFB4, TVP23B, SERPINB8, PLOD1, FOSL2, CENPH, RFFL, BUB1B-PAK6, SLCO1C1, PRLR, GALNTL6, RNF148, IFT74, RAB15, CCDC136, GBP5, SHOX, TBC1D7, SEMA3C, SIN3B,
CEACAM21, MCCC1, LIN9, OR51V1, DRD5, PPFIBP1, DNAJC5G, ZNF586, TOGARAM2, DQX1, ST14, ZFP3, RMP64, UTP14C, CT47C1, CHI3L2, AGTR2, PLCE1, SETD9, SLC2A3, RRH, SESN2, SNRPN, PHF5A, OR2C3,
SPON1, SHBG, EFCAB14, GABRP, PAX5, MICU3, RTKN, KLHL6, PHKG2, TBC1D12, CST9, MAN2B1, WDR83, GBA1, FPR3, IFT54, TANC2, ABRAXAS1, OR5D14, TANC1, GJD4, ALDH8A1, TBCC, PCED1B, KIF11,
IDE, POLD1, OR6C1, PYCARD, MALSU1, INSYN2B, TAF6L, PSRC1, TET1, FAM90A17, FAM90A16, FAM90A9, FAM90A15, FAM90A20, FAM90A5, FAM90A8, FAM90A18, FAM90A14, FAM90A3, PCDHA13, KRT32, SPRR5, CD28, NOL6, GPKOW,
STK17A, RSPO2, MAP1B, NAE1, LEPROT, CEP97, ZNF707, MAL2, ARHGEF17, WDR12, NBEAL1, NEDD4, BTNL8, EMX2, CLCA2, NMS, ANKRD12, MICOS10, NOP53, CCDC179, GOLGA8K, PCDHA2, ZNF718, ZNF17, GTF2A1,
DEFB114, MAMDC2, SUFU, SLC28A2, CADPS2, NAV3, PCDHA9, TDO2, RFXAP, VARS2, TASOR2, RCBTB2, AGAP6, SPACA1, GUCA1ANB-GUCA1A, TPD52L3, GPR137, SUSD1, ZNF140, FDXACB1, CLDN24, OAS1, OR14L1, ID1, SLC35F4,
TMOD1, ETDC, ERH, TRPC5OS, VN1R2, MEFV, IFI16, ASCL4, VEGFD, CYP4Z1, CALCR, SLC10A4, OR10A7, FBXL6, LRRC52, KCTD3, TCIM, DNAJB13, PLEKHM2, ZNF169, RSRC2, KNTC1, ABCA6, PI3, OIT3,
OGDHL, ASB14, PPP3CA, MGAT5, PROK2, RPL41, CNPY4, SENP6, ALG9, TC2N, LURAP1L, HSPB2, CD2, ADGRD1, SAP30, STAMBPL1, PRRT3, L2HGDH, SSBP3, TRMO, LCOR, IL37, CAB39, KCMF1, CDKAL1,
SGCG, PRL, STAMBP, ATAD5, SC5D, DEFB104B, GUCY2D, LCE1E, ZNF135, EBF2, SPRING1, PTP4A1, SMKR1, UQCRC2, ECI1, RAB40AL, CPE, ZNF780B, OR4K13, SNX30, NT5E, NPIPB12, QRICH1, CLEC2D, RANBP6,
WNT5B, SKAP2, TRIM24, RASAL2, LAMA2, STK11IP, FCGR2B, JPT1, PDK4, OBI1, H2AC6, CABLES1, WASF3, TUT1, SELENOF, ADAM2, SHC1, LASP1, NAT16, WASF1, NDUFV2, SLC35E3, SUPT7L, ALPK3, SLC5A2,
TMLHE, DNAJC8, GABRA1, OR4F29, OR4F21, OR4F16, TMPRSS11A, RNF8, LRRC8C-DT, RPS24, CHCHD3, NFYC, DDX5, RAB14, CCDC7, TFCP2, TTC17, OR4C16, AMZ2, KLHDC4, HDAC5, SSU72L3, CYRIB, CYTL1, CDK20,
LRRC8E, IFNA2, TNS1-AS1, NUP205, MMRN1, FBXO43, TEX13A, KRTAP2-2, MKRN2OS, CGNL1, PRRC2B, CTXN3, OR51A4, CIPC, DDX3X, TBX3, TTC36, OR5K3, DLST, PPA1, GALNT3, RIPPLY1, LTB4R2, HAND2, CLN6,
SLC39A1, OR6C2, ZCCHC10, HERC1, PGM2, ZNF341, SNX31, ID3, PEX13, FYCO1, IGF2R, MEST, NEB, BPHL, GPR152, CABP4, UBE2O, MGAM, BCAS4, GTSF1, GPR32, ITIH5, OR2J3, PTGER4, ZNF528,
FLYWCH1, ZBTB40, ATP13A5, ZNF362, PLSCR5, UBE2D2, MYOCOS

Set: HOXC11
homeobox C11. This gene belongs to the homeobox family of genes. The homeobox genes encode a highly conserved family of transcription factors that play an important role in morphogenesis in all multicellular organisms. Mammals possess four similar homeobox gene clusters, HOXA, HOXB, HOXC and HOXD, which are located on different chromosomes and consist of 9 to 11 genes arranged in tandem. This gene is one of several homeobox HOXC genes located in a cluster on chromosome 12. The product of this gene binds to a promoter element of the lactase-phlorizin hydrolase. It also may play a role in early intestinal development. An alternatively spliced variant encoding a shorter isoform has been described but its full-length nature has not been determined. [provided by RefSeq, Jul 2008] (NCBI Entrez Gene Database, 3227)
Link: https://ncbi.nlm.nih.gov/gene/3227
